Organism: Homo sapiens
Source: Harmonizome dataset JASPAR Predicted Human Transcription Factor Targets 2025
Set type: transcription factor
Association: target gene-transcription factor associations predicted using known transcription factor binding site motifs
Measurement: association by computational motif search

Genes (2500):
SLC39A13-AS1, H3C7, H4C15, TSPY10, TNFSF9, ZBED1, DHRSX, H2AC11, H2BC4, PRNP, TSPAN32, H3C13, PPAN-P2RY11, RTP3, METAP2, ENTHD1, MICAL1, DSPP, PSG8, TANK, ZDHHC22, AIRE, KANK1, TRMU, P2RY8,
BTN3A3, FAM25G, BUB1B-PAK6, PNOC, POLG2, NLRP2B, PMF1-BGLAP, CORIN, TMEM225B, OR52B6, GASK1A, PINX1, FCRLB, DEFB121, MUC7, CEACAM21, USP9Y, CYP4A11, SBDS, GOLT1A, NFKBIL1, OR4C5, SNX24, LDHD, PPT2,
NUSAP1, CDPF1, OR56B4, CD4, ARHGAP11A-SCG5, GTPBP6, LILRA6, RTL8C, DEFA4, DBT, RHOBTB2, SSPN, SEC31B, GARIN2, SNX17, EIF2B4, KIAA2012, MANEA, SSBP3, ACAD11, HEPHL1, CFAP47, CCT3, DNA2, ZNF878,
SLC27A3, INF2, OR4C13, POLR3G, RGS18, SLC29A2, TNFRSF19, HPCA, RNASE1, RHNO1, ZNF395, GCNT1, LECT2, NCAPG, SLC38A3, ZNF365, OR13H1, SFTPA2, TOX4, PRP4K, REEP3, SSBP4, H3-7, UBE2Z, MYORG,
PGAP1, SRPK2, KCNIP1, TRAF3IP2, FGG, ZNF155, PDPK1, GFI1B, SBK2, TAF11L12, MMAA, ALG10B, NAT8, LYZL1, EHBP1, NOL8, CT45A10, ZNF90, TMEM260, TAS2R8, SGK3, FBXL15, LSAMP, FILIP1, HMGB1,
BSPRY, MRPL48, GNA12, MMP26, PRSS3, SLPI, UQCC2, KRT26, SPATA17, RBAK-RBAKDN, SEPTIN4, RNF141, KRR1, TNFRSF10C, LMOD3, CHAMP1, ADORA1, FREM1, PAPPA2, RHBDD1, OR4K1, LDLR, DUSP21, MRGPRX3, CPM,
BRD8, KIF20A, STYK1, IL24, ACSM1, CLDN25, COL5A2, TMED3, CALCB, CPNE2, EIF2B2, PROC, JCAD, ANKRD55, CELA1, TMEM123, MAGEA8, CNGB1, DUSP13B, RSBN1, DUSP29, STK17B, TFF3, EPRS1, PIK3C2G,
ARHGAP11B, QTRT2, DMAP1, SIRT5, WIPI2, HSD17B14, NPPA, CCR5, FGFBP1, CORO7-PAM16, SRPX2, MYT1, ZIC3, PCDH12, MOV10, HNRNPCL4, ACSL6, ATP7A, PGK1, KDM4E, GDNF, MAPK13, ARHGAP30, TFAP2D, USP53,
BPIFB3, ATOH8, PCNX4, RASSF4, PCGF5, POLR2J3, CDKL3, BLTP3B, QTRT1, MAP4K2, BUB3, PAPPA, SPRR1B, MACIR, GSTM4, CREB3L3, CCDC43, C1QTNF2, METTL5, LCE1F, SLF1, KIR2DL4, TAC3, BBS10, GRWD1,
SCGB1C2, PSKH2, KCTD20, PXT1, ANGPTL2, ZNF223, DEFB131A, POC1B-GALNT4, JAGN1, MSANTD4, VASH2, DKK2, GUCA1ANB-GUCA1A, PDE4C, KIAA0825, TCHHL1, SKA1, RGL4, CNDP2, RABL2B, LGALS3, HSPB7, TGDS, SPRR4, ARHGEF19,
ERMAP, SVBP, PLA2G4E, OR4D2, ZSCAN5A, KDM5D, ARMC8, TAS2R41, UBE2B, PRPF38A, DCAF16, PGA3, CAPN6, PCDHA2, ARF6, OVOL3, CEP83, ZFYVE16, WLS, OR4F29, OR4F16, DCAF6, H2BC12, ISY1-RAB43, B3GALT2,
FGF13, DMAC2, STK4, CSF2, PSKH1, OR2T5, OR10K1, RBM14-RBM4, HSPA13, CFAP95, TCP11L2, TRPM3, RNF123, CABLES2, LINC02893, NTNG2, NUTM2F, CYP3A5, AIFM3, ZBTB16, CDR2L, GCNT7, GPR183, GBP7, H2BC18,
SLC25A38, TJP3, KRTAP16-1, BDKRB2, DOK1, CACNA2D2, PTPN2, FGR, DPEP2, PKN1, SERPINA7, STING1, NLRP10, FAM162B, NUDT11, FOLR2, HDAC7, PDE8A, MED31, DEFB131B, LYPLA2, EGFL7, IL9R, RAD18, CMTM8,
ZNF175, KLHDC7B, RIPOR1, ZNF630, H2AC7, USP33, ADPGK, PRR15L, CABIN1, ZNF436, PNRC2, CEACAM1, SH3RF2, KRTAP10-4, PET117, JCHAIN, TRRAP, SERPINA12, SLC35F4, TCIM, FOXG1, FKBP10, P3H4, SLCO6A1, TMEM204,
IGFN1, GLRX5, ZNF479, GPR87, TSPAN16, PFKFB1, BEND4, SLC35D2, HPGD, IL9, SIKE1, ARMCX5-GPRASP2, ZNF662, LELP1, CEP15, MPG, LINC02268, GRHL3, RSKR, ZCCHC7, ESPNL, MAP4K5, CENPP, CIBAR2, HLA-DQB2,
SLC27A5, TMEM31, OR11H6, TRHR, ANKRD44, ZNF783, LILRB5, MID2, PPP1R3A, IRF9, NICN1, KRTAP5-11, TRAFD1, KCNH7, TXK, PCDHGA1, XAGE1A, ERC2, KCNB2, SUMO1, DHX58, CCDC185, NIP7, PNKD, KCNJ13,
ZFP37, SELENOH, SLC17A2, DEFB114, CD163L1, NR4A1AS, CTSH, GIMAP4, PCARE, PDCD1, MYZAP, PFKFB4, ADA2, ZNF366, NDUFS8, SELENOP, LRIG3, UGT1A3, ZNF561, SMC3, HMGCS1, SEMA4C, GET1, HRNR, SNCG,
PPL, PRSS35, STAMBPL1, DEF6, GTF2B, S1PR4, CST9L, NUDT1, MRM2, DTD1, HARS1, GLMN, OMD, KLK5, UBB, ASPSCR1, DDC, IGF2BP3, SOAT1, SELENOS, GLS2, FKTN, ABCG8, VWA3A, GFOD2,
SIRPB2, PI15, SPPL2A, LMNB2, SERPINA3, SFXN1, VGLL4, DPP3, PKIA, TSPY8, TSPY4, TSPY9, PYM1, CCL13, ZSCAN5B, PDZD2, CHRNB2, RPS12, MSANTD3, FAM180A, OVGP1, TNFAIP1, IFT20, RBM15, MIURF,
CSF1, PLA2G2F, DEPP1, STK32B, GUCY2C, CIC, PSRC1, ALPG, CRISPLD2, ECSCR, HSBP1, PPEF2, DOC2A, ATP13A1, IL36B, RNASE3, H2AC19, PRDX3, DNAAF3, SLC12A3, SLC14A2, TRMT2B, ZFPL1, CDSN, RASSF3,
NUDCD1, ENY2, KRTAP3-1, RPL13A, ENKUR, GNB5, TMEM191C, FMO4, RERG, P2RX1, SPOCD1, PROZ, TESPA1, ZP4, PLOD1, ERGIC1, SLC38A11, BBS5, EDDM3B, MSTN, MPZL3, RAB4A, USP48, SANBR, CHAC1,
TAF4B, DCAF13, CEACAM18, MINAR2, NFIL3, TNPO2, PMAIP1, LYSMD3, ADGRV1, KLHL15, HOOK3, DAD1, PSG6, IZUMO1R, SYT12, ZSCAN22, TCHH, LDB2, FBXO39, PRRX1, MAML2, SLC7A3, TAS2R40, ACTBL2, GCC2,
GEN1, ZNF382, ZNF160, REG4, TRIM56, FAM110D, FGF5, SLCO4C1, HMOX1, UGT2B7, CPA2, PRKCD, OR51E1, EIF2AK1, CFC1B, OR5H1, CLEC17A, ADD2, ARHGEF6, PRR11, LACTB, PCF11, DXO, SLC24A5, IL12RB1,
WSB2, PSAPL1, PIGS, PPP1R37, ARMC2, ASDURF, KCTD11, SPATA31F3, SEC14L1, ABHD5, ACOD1, ZNF680, KERA, TNN, RANBP3L, KIF4A, CKM, IFT57, OR4F3, TBC1D7, MRPL44, CCNH, ZNF227, LIMS3, SLC30A10,
NR3C1, CCDC134, TRMT11, TPSAB1, ATP1B3, TUBB, AUNIP, IFRD1, ZNF512, P2RY12, HDAC3, RELL2, ATRN, NUP62CL, DNAJC4, DNAAF6, ALKBH1, SLIRP, FAM151A, NANOS2, CACNA1D, DDX4, RRP8, OR52B4, PRL,
TSHB, SMIM20, GLDN, MIER3, FN3K, ZDHHC2, MYL6B, CDC73, MYO3B, LUM, SLC4A4, RBBP8, TMPRSS12, OR7D2, PPIP5K2, SLC24A4, SYNDIG1, RBMY1D, KLHL28, LCE1C, OR8H2, ZC2HC1A, CSNK2A2IP, ZNF669, KRT40,
ASCC1, PLTP, ALDH3A1, TAS2R20, NFATC2, CD9, SCN1A, CYLC1, C1QTNF3, KRT7, CEP120, ITM2C, RAPGEFL1, LSM8, EXD2, POLD1, ACTR6, PLPPR2, SEC16B, OOSP1, CCNI2, NPIPA5, PCDHB14, CRTAC1, MLXIPL,
ARHGAP15, ARAP1, SECISBP2L, HMGB2, DNAJB7, PBK, CMBL, HGD, UNC119, SLC4A3, ANXA8L1, EDNRA, LARP7, FBXL6, USP25, SPATA18, IFIH1, BZW1, PICK1, GCA, FAM3C, FSTL5, NRL, TAB2, HYAL2,
RXYLT1, BLCAP, MMP27, HECTD3, OR2M5, FAM50B, ABCB1, ZNF473, CYRIA, ZNF687, FOXL1, OR52E2, ACTRT1, SORD, CASTOR1, SHROOM1, CMKLR1, KIF19, DEF8, BCO1, CAPZA1, ZNF83, SP140, CALHM3, OR6K3,
SH3BGRL2, PGBD2, C1QBP, CYP2S1, TRAF3IP3, DEFB105A, RUNX3, CRNN, KRTAP20-3, OR4C15, CTRL, OR5AR1, IL33R, IL18R1, SRGAP2, HMBOX1, INTS9, SMTNL1, FCF1, AREL1, NTMT1, PAGE5, RNF103-CHMP3, LSM2, TSBP1,
H2AC4, ABCD2, ATP23, BCO2, MTPAP, GPR15LG, CNRIP1, OR52N2, KIR2DS2, AGTR1, HAS3, PCDHB11, KCNMB1, EVI5, IL33, OR5H2, SPEF1, CA5B, SMAP1, NEU4, HTATSF1, TRIT1, CATSPERH, MRTFB, SERINC3,
ERCC6, PLEKHG4B, SCYGR6, ZNF491, TEX51, MTRF1L, CALHM2, XRCC6, DUSP10, USP14, KRTAP5-7, FAM221A, OR2T4, OR2V2, SHOC1, CCL3, WDR73, DDX1, PDAP1, KRTAP1-5, CCDC33, CRACR2A, RPS7, H2BC5, CFAP73,
OR4F21, DIAPH2, RNASEH2B, FIS1, PEX13, H2BC26, GAPDHS, RTRAF, GSTM5, BRINP2, PSMC4, OR2A1, TMEM109, FAM184B, RAB31, TANGO6, MGAT5, HAND2, PEMT, CNTRL, LILRB1, SMIM21, LAIR1, CFL2, AMHR2,
SLC25A37, TRAK2, TULP4, COX17, CAPN1, ARID1A, KRTAP12-4, ZNF766, LCE5A, PRAMEF4, DAPP1, MGME1, PARVA, LSM5, AVL9, KAT8, METTL8, PCP4, OR10AC1, RANGAP1, RRP1B, ABCB7, UPRT, CCNP, RDH8,
OXCT1, TM4SF5, SLC7A11, MAP3K3, MAP2K5-DT, KIR3DL2, GPR174, APOB, SPMIP3, FBLN7, NUAK1, MYH6, S100A6, OOSP2, FUCA2, RNF10, RUNDC3A, STRC, OR6T1, BMP4, UGT2B15, OR10Z1, NCR2, ZNF780B, CCL19,
SLFN5, AMZ1, JAK3, LRP12, HPGDS, SPANXN2, LDLRAD3, TAFA2, TMEM100, MC2R, KCTD8, MB, LCE1B, H2AC12, ZNF404, LYPLAL1, GRB14, ATP1A4, SH2D1A, COX7B, SPEGNB, KRTAP8-1, ASCC3, VWA5B1, OR8B8,
STK26, LRP3, RCC2, RTCA, SPATA24, TTI2, MIA3, SLC19A1, CALCRL, C1QTNF6, MAP2K1, TIPIN, ABHD14A, KCTD7, ZNF648, AFAP1L1, CAPN2, UPK3A, DPY19L1, TRIM38, SNPH, CYP8B1, HYAL4, SLC25A15, CLDN14,
IFIT1B, TINCR, HEPACAM2, RPS21, ACTN1, ABCA1, ARMC1, CA9, NEK6, BHMT, ALDH1A3, CORO1C, ZC3HC1, PIGU, PARP11, PRAMEF15, KCNAB2, RAD9A, RFX5, TENT4A, TMEM45B, STAB2, VSIG4, ROBO1, MBTPS2,
CLCF1, STIM1, NDP, ZBTB32, CCDC78, OR2AE1, SUFU, MRPL10, LRRC46, OR2M4, MS4A7, MS4A14, PPIAP39, OR4L1, SUMO2, FAM186B, NSUN7, XCL1, POU5F1B, GNG2, ENPP6, CD1E, KLK10, CYP3A4, TRPC3,
METTL3, TBX18, EIF1B, SPICE1, MYOZ1, SMARCA5, PIGO, PIK3IP1, GLP2R, GSG1L2, TMEM254, SPMIP11, TENM1, TELO2, EIF5, ALG3, EEF1AKMT4, BAIAP3, STX12, SGSM3, ITPA, BICRAL, PYGB, TMEM161B, ADH6,
SERINC2, HOXD12, ERMARD, DYNLT2, MAPK3, MS4A15, TGM5, RAB3A, IGFBP1, LIMCH1, PLGRKT, POFUT1, PLAGL2, ARHGAP31, OLAH, FMO3, DNAJC15, FOXR2, MAP3K10, TPM3, NAP1L2, BCL3, ZFP30, DPT, NAALADL2,
FMNL1, TADA1, OSGIN1, CASP4, BTN3A1, IL6, SOX14, ZNF292, H2AC25, DLX6, SYCP2, UGT1A5, DGLUCY, ABCD3, RSPO1, MOGAT2, CBARP, PDGFRB, GRIA4, FZD1, STH, CHST11, OXT, TRIM8, TTC22,
DDX10, L2HGDH, DMAC2L, TH, CD300LD, ASNS, NEUROD1, PEX7, PALS2, PLAAT4, HES3, TOPBP1, UNC13C, BCL7A, FAM43A, WDR13, OR52H1, HMGCS2, DHX16, CCT2, NBEAL2, ATP5MC2, ZNF208, RNF144B, LGALS4,
PLXDC2, NEUROD2, PARVB, SOCS4, CCRL2, ICAM1, C1R, AGA-DT, COLEC10, RNF215, MTDH, ZNF674, PPP1R1B, LAX1, CGGBP1, CAMK1G, PGLYRP4, SPANXN4, FGF6, PIGBOS1, ZP3, CLCN3, RNASE7, NEURL1, MIX23,
RFPL4AL1, PSMA6, SPART, GPR50, OR8B4, TSNAX-DT, TTLL10, TMEM92, KLHL33, PSMB2, MBD3L2, RAB12, UFC1, MEIS1, PCGF6, DUSP28, OR8K3, TMEM81, TRIM55, PTPN5, DDRGK1, ATP5PB, CLYBL, ST13, RBPJ,
CHRNA2, RAB11FIP5, SNRPA1, GPR31, OR4C46, SLC47A2, HAVCR1, SPCS1, ASB4, SPATA2, FER, SELL, YAE1, FAM170A, NR1H4, KRT18, KRTAP6-2, TOR3A, KRTAP4-2, KCNJ2, FAM111B, SPAG11B, MFSD8, ZNF18, PIDD1,
PSG9, LURAP1L, PCBD2, STAT4, RUNX2, STAC, CHGA, BCL2L15, KRTAP9-9, MTERF2, TPH1, FBXO16, P2RX5, DNAJC12, CST9, H2AC1, GH2, CCDC172, KTI12, GPR146, ANGPTL7, DLGAP3, MAGED2, ARSL, OR2S2,
SLC26A2, ETV5, PIK3AP1, TRIM31, SLC27A2, IL36G, IQCN, GRAP2, TEX14, IGBP1C, DGCR6L, BTN1A1, CPED1, SDC4, UNC13D, TMEM252, ZBTB10, TRIM2, MOGAT3, IDI2, MS4A1, SRFBP1, NECAP2, ELAC2, ABCB11,
INSL3, VEGFA, HDLBP, SERPIND1, LPAR5, GAS2L1, RNGTT, TBP, SRL, PGLYRP3, ELF2, MAGOHB, PABIR3, SNX18, SLTM, FAM91A1, CST4, AMPD1, GDF15, TBL2, DSN1, FAM90A1, LRRC58, HSFY1, MPDU1,
CEP152, GNAS, SCAMP2, PAGE1, MTHFSD, PRXL2C, IFT52, OR2F1, GPR17, OR10J5, PCSK2, GGT7, DDB1, MSANTD3-TMEFF1, KBTBD2, DERL3, LEMD3, TRPC6, DNAAF9, NXPE2, HNRNPC, SEMA3B, DCX, ARSF, POLR1A,
ANO5, ZNF273, LCE1E, IL12RB2, YARS2, FBXO4, TMEM53, ARMH1, UGT1A4, MKNK1, MOB3C, THSD4, RWDD3, RPLP0, OCIAD1, MUS81, REC114, HSFX1, ZNF222, CHRNA6, TEKT5, NKG7, KRTAP9-8, NRDE2, RCN3,
ASXL1, ZBTB42, MYF5, ZHX2, SERPINB3, PCK1, CALCA, HLA-A, LOC107987479, TIAM2, KYNU, ZBTB47, UBE2G1, CEP164, KCNK12, HESX1, HRCT1, GLT8D2, HCFC2, CCDC81, KIF5A, SLC26A4, TDRD6, PTPRC, HSPA6,
YIF1A, POLR2K, FMO1, GPR39, LMO3, CLIC2, TUBGCP6, KLHL13, TMTC1, ICAM4, TM9SF2, LYPD6, SUMF2, BRIP1, MTARC2, SAYSD1, MELK, DMRT2, CHRND, HERC2, DEFB124, DMRTB1, PCDH10, INTU, ZNF708,
MTRF1, LCN9, RNF150, KPNA7, BBS12, UGT2B17, SLC25A26, NLRP14, TMEM176B, WNK1, ERMN, TMC1, ZMAT2, NFATC2IP, LFNG, TLR4, CD207, OR4C12, SLC35E3, CIMAP1C, SMCO2, RND2, VAT1, MUSK, RSL24D1,
KRTAP25-1, ZSCAN9, OOSP4B, CCN6, FBXO38, GOLGA6A, CEACAM6, LGALS8, ACACA, TADA2A, ANKRD42, CELSR3, CYFIP2, LRIG2, CASP5, CCM2, GPR55, FCMR, TF, GLI1, RPL14, BPIFA2, SNAPC2, SLC22A5, ZNF23,
GABRP, STPG2, CLDN18, ZNF235, GAB4, EFCAB13, KCTD2, NPRL3, TMPRSS13, NHS, ATG13, KIF2A, PAFAH1B1, TMEM230, CCDC85B, WBP2NL, TEX15, ISLR2, FBLL1, REPS1, PCM1, ABCA6, ITFG1, KRTAP5-4, GYPC,
KLC3, CBLN3, LSP1, RPS6KA5, TMEM150B, NREP, EEF1AKMT4-ECE2, COQ3, SLC25A47, ECH1, HLA-DQA1, ATF4, NXNL1, RGS2, TMEM97, ZNF506, RBM34, FKBPL, SPNS2, NCKAP5, DCP1A, PILRA, ASB2, GTPBP1, MRPS35,
SMTN, DNPEP, SPATA6L, RAD23B, PHLPP2, EHF, ITGAL, CDC20B, STRA6, IGSF8, NDNF, CD180, ZSCAN23, INPP5D, DKKL1, FAXDC2, CCL4, SCYGR5, CCL4L2, PIGZ, CCNYL1, PGAM4, MAGEA1, PBLD, SKOR1,
OR4C11, SLC3A2, RTL3, CD200R1, FOXC2, HSFX4, S100P, PRSS50, HBB, DHRS7C, ZNF521, ETV2, F2RL3, WFDC5, FAM47B, AP2M1, CHP2, PARK7, PRTN3, HAGH, CAB39, CBX6, GRPEL2, PSEN2, ADGRE2,
TSPYL1, CSRP1, PHGR1, ZNF729, L3MBTL1, GLIPR1, FRMPD2, DLEC1, MSGN1, GPBAR1, CCDC117, CBFB, PRPF8, SGPL1, RASSF8, TPO, ZNF705D, COL21A1, CFP, ST8SIA4, ABCA9, CLPSL1, SUV39H1, CHRNB4, KRTAP9-6,
PRAMEF26, CDCA5, PRAMEF5, DOLPP1, GNRH1, KRTAP26-1, SMR3A, SRSF5, TAF1B, KCNN1, ALPL, KLRD1, GPX2, PMPCB, CRBN, POLR2I, ZBTB34, ASIC2, MAP3K8, EIF1AY, NAA25, VPREB1, CPA1, IL31, SHFL,
PGA5, PDHA2, RADX, IQCF3, OSTN, MAP7D1, CPEB4, NCKAP5L, PPM1D, CNGA3, CCDC192, SLC29A4, RMI1, LCA5, ARMC12, ADIPOQ, HLA-DOB, REM2, ARID3B, TMEM256, LRRC63, DSCAM, WIPF1, DLC1, TBX22,
TMED10, CELSR2, VDAC2, OR5A2, SRCAP, SUSD6, OR10A6, SIPA1L1, LPXN, ASIC4, CTPS1, ROBO4, TBXAS1, FADD, ZNF26, DHX34, H1-5, PDGFRL, LPA, ARHGAP24, ADAM19, TRIM64C, CCNA1, POLI, MAGEA10,
IFI16, LRRTM1, BAK1, CDC7, ATF7, AKR1E2, RAP1B, SLCO1B1, KIAA1958, ENPP7, APOA5, RPS6KB1, TUBD1, PTPRU, SYCP2L, TFRC, UQCRQ, TMEM212, GMNN, ITGA6, SH3D19, CCDC174, SLAMF6, FGF9, TMPRSS4,
PGM5, BMPR1A, BMX, AKR1B10, OTOGL, OR4Q2, POLR2M, CABLES1, ZNF2, GOLGA1, CHURC1-FNTB, RUVBL1, EEFSEC, DPRX, SELENOW, TIMP3, ZNF701, XPNPEP3, MAP2K3, TAGLN2, MFSD11, PLAT, NYAP2, OLFML1, ZNF550,
GNG8, TMIGD3, CA1, CYB561D1, PEX11B, SLC22A13, OR9K2, ZNF80, LEFTY2, OR5AS1, BLOC1S4, GGTLC3, MRPL15, SLC38A8, SURF4, FLNA, CCL24, ATG101, ZNF407, CCDC112, DPCD, TTC21B, OLFM1, ACTL10, UBE2E2,
DNAJB11, RPP25L, PHB2, EMG1, SYTL5, TOM1, ZNF563, NAA30, STIM2, SERHL2, NEGR1, ZNF396, PUM3, U2AF1L4, ZNF727, SPRY4, HPCAL1, DKK1, SLC25A39, SMIM7, ASB11, SYTL3, DTWD2, NDUFA9, AKAP3,
DHCR7, CDC27, PPP3CC, SPMAP2L, TNFSF11, DMTF1, AADAT, NRIP3, SOHLH1, NDUFA12, LRRC8D, PRR3, ADHFE1, ATOSA, HES5, INSIG1, LMF2, BBOX1, YME1L1, APELA, WSCD2, TWIST2, SPRR2E, IFNE, DUSP13A,
APOBEC3D, SLC15A1, INCENP, PLA2G2A, ZNF518A, RPL6, IL36A, COBLL1, COL10A1, OR5M1, STX11, OR5M3, NANP, LRRC15, PIK3R5, FRMPD1, PSG3, ACTN2, AGMO, NEUROG2, CCDC141, CYCS, TMEM38A, DDX47, FXYD6-FXYD2,
ELAPOR1, ARHGAP42, CRHBP, RAB2A, RNASEH2C, MMP10, LY6S-AS1, KRT27, ALG2, OR2W1, NDST1, HAT1, INPPL1, TCAP, NR2F2, PIP5K1A, ERAP1, LGALSL, DDTL, MMS19, ZNF322, ALOX5AP, MSH3, PLGLB1, OR2H1,
GIMD1, PSME1, MMP1, MED12L, ZNF529, LCK, CERK, HMGB3, ZNF730, HPS6, MSMB, FARSA, EFCAB3, KEL, LINGO3, KALRN, INPP4B, TGM1, PGM2, TNFSF10, LILRA5, SPECC1, STRIP2, ZNF583, IQCB1,
INSC, TAS2R19, CHADL, RBM28, PLEKHG7, ARMH4, SMIM39, CD164, PBXIP1, OR52J3, SLC25A30, ZBTB35, MYO1B, UPF3A, XPNPEP1, CHST4, SLAMF1, KPNA5, CTTN, NOSTRIN, FAABTP, KAT14, GUCY1B1, PAXX, FGFBP2,
BMP5, PRR23D2, RNF7, GGNBP2, RAMACL, NOL6, CHAF1B, NAGK, MUC20, CUZD1, TMSB15B, TMEM59, NPIPA8, OSBP2, DCUN1D4, CXCL8, PKD1, PENK, TM2D1, SLC22A9, STON1, OR5K3, ZBTB38, RCBTB1, AMN1,
KRTAP10-11, TBC1D21, H2AJ, OR5D16, KRT75, MOBP, KCNC3, ABTB2, ID4, TAL1, MTMR10, MBD3L5, NPC1L1, MPP3, INTS4, RPH3A, SCG5, FUZ, DDI2, KCNK16, GATA4, SOFU1, TLR9, SPC25, OSBPL6,
SPATA7, AP3B1, ZNF839, OPN3, ATP11C, CD22, BCAS3, HADHA, CRIPTO3, UBL5, FBXL12, CDH5, AZIN1, TNMD, ZKSCAN2, TARP, PHOX2B, SAP30BP, RECQL5, CTXN3, DCAF17, PTGDS, HECA, ST6GALNAC1, SLITRK5,
TEK, EPHB1, SRC, RBL1, ITGAV, UBE2D2, HTR1D, AGBL4, ELAVL4, HSPB6, PPP2R2B, HDX, NLRC4, LORICRIN, GALM, TMEM265, NOS1AP, ANKAR, CALM1, USP15, PTPN11, SLC16A3, ZNF467, SERPINC1, ZNF431,
LINC02560, HOXA6, CTSE, IRF7, DEFB1, UBE2A, NOL7, ELMOD3, CCR9, MDC1, HES2, LRRK2, USP11, NPFFR1, SOWAHD, OTOP2, TIMM17A, MAGEC2, FYRD1, FNDC11, FETUB, FGGY, MIGA1, AURKC, TTLL4,
BPGM, OR4D9, PNPLA4, COMMD3-BMI1, SLC22A15, MYL10, CALCOCO2, PDZD11, LETM2, SPNS1, OR8G3, IWS1, LCE1D, WDR83OS, PLCL1, GPR171, GAGE12B, OR2AG2, SECTM1, SPINT4, ERVV-1, PARVG, EXOC6B, ADGRL4, LPCAT3,
ARAP3, NME6, CLEC3B, USH1G, DSG3, SPATA32, DGAT2, BBS1, KRTAP6-1, KLHL36, FBXO45, NOX5, SPSB4, OR2M2, GRM2, KRTAP9-4, DNTT, MYRFL, RAMP3, GNG14, DYNC2LI1, PLA2G4F, SCGB1D1, SLC35B2, ZNF221,
FRS2, STRN, ILK, GUCA1B, PECR, MAGEA2B, TRIM72, OTX2, ZNF100, XPO4, CLDN3, RREB1, MZT1, SLC36A1, LOC102724023, ZFAND6, MAGEA12, CSAG1, ATAD3A, SNAP29, LMO2, CDK7, VN1R2, EGFL8, FNDC9,
TFPI, FAM13B, CALB1, TIMM50, TOMM6, ZNF112, WDPCP, LTBP1, ZNF808, OSER1, RAB33B, ZNF43, ATAT1, TCEAL7, NAPSA, PPP1R15B, HMGN2, RWDD2A, PCNX1, TCF7L2, FIBIN, UBL7, SESN1, CEP57L1, FEM1B,
TNFRSF14, RBP7, FABP6, STMN1, YTHDF2, KRTAP17-1, IQCF2, KRT9, C1QTNF1, RBMY1E, OR2A7, PIGV, ZACN, FAM90A23, FAM90A7, FAM90A12, FAM90A11, FAM90A24, FAM90A22, LRRC43, PLK4, SOWAHC, COX10, SEPTIN10, AKR1C4,
CUBN, CCN5, EIF5AL1, DDB2, FBXO48, APLF, TCAIM, ANAPC1, MAT2B, SERPINB8, MED13, TNFRSF25, TTYH2, P2RY14, RNASE2, PTCH2, SMIM9, CHRFAM7A, PRPF38B, EXOSC6, RBMY1F, GKAP1, FAM161A, FNDC5, TMX3,
CCDC102B, ARMC5, LHFPL5, CCL14, CAV3, TUFT1, PIGC, COMMD3, STAMBP, KAZALD1, CPLX2, LCN12, PAFAH2, GPR179, RAPGEF5, NUBP2, SLC38A1, MS4A13, IL6ST-DT, ADTRP, TM2D3, CUTC, DCHS1, CSK, TLR7,
PDCD6IP, AKT1, SELENOK, SPINK1, ZNF623, BOD1L2, PPP2R5B, SSU72L6, SPDYE18, CFB, DDIAS, NAP1L4, ZXDA, NCMAP, SDF4, IL4, SLC36A3, CIROP, ADAM15, NXPE4, SLC31A2, ZMYM1, DNAJB6, PCOLCE2, RAB43,
PPP1R2B, CENPE, MRS2, CDH8, CTSV, RGS1, WAPL, MRPL3, KIF16B, ALPK3, MARCHF1, SWT1, KYAT1, GRIN2D, KDELR1, GBA1, CCDC28A, FRK, INMT, CAMK2B, TUB, MAGEA9B, ZNF267, HBP1, TRIM15,
DEFB4B, BICDL2, IFNL3, ZDHHC12, EXOSC2, RNF19B, IPO11, ZNF584, RIMBP2, SLC10A3, SCYGR8, FOXM1, TULP3, SLC6A7, EGF, TKT, MYPN, RAB2B, KLK14, RPAIN, AIPL1, ADGB, CDK8, ZNF324B, APOL3,
ANGPTL5, GJB5, GNAI3, MTARC1, FUCA1, NEDD4, CPAP, ACAD9, CREB5, LAGE3, SEC14L2, CD48, MKRN3, BTNL2, OR8D4, C1QB, ASF1A, GHRL, FKBP9, OXGR1, CARTPT, GDI2, RUNX1, TAL2, ZNF749,
POLR2J2, POLR2J, KLHL31, TTC23L, PCDHA9, DYNC2I2, CCNB2, INTS6, KRTAP1-4, SNTG1, INSM2, HLA-DRB1, AP2B1, AHR, ACKR3, SDCBP, ODAD1, SNX6, ZGRF1, PDE4D, CYP27B1, FAM209A, MLNR, SULT1A4, IDO2,
ZNF440, OR2T33, H1-6, ZSCAN30, CECR2, DHX38, GABRG3, COL15A1, H2BC15, UNC5C, DDX25, PUS3, OSR1, ANKZF1, ATG9A, ACSBG2, CLDN5, METAP1, C3, OR10P1, TOP2B, SLC4A5, AMBN, RAPGEF3, PHACTR2,
ZBTB17, MED6, TMOD3, TUBG1, CLPX, KRT39, PDK2, MOGAT1, KIF18B, FUT9, MRPL58, HEATR1, CCT8L2, CCDC27, LRCH3, ASIC5, SPDYE8, TBR1, MEIOC, ACKR5, RANBP17, CCL3L3, PRAMEF20, RSL1D1, PDE6H,
LAMB1, CLDN17, TYW1B, GRIA1, ZNF613, PSPC1, DNASE1, SLX4, GPR148, SPANXN1, SOX15, CYLD, PSMA7, CCDC15, SYNPO2, PRR19, AMMECR1L, PRR23A, LOC101928965, HEY1, GDF2, TRIM29, SACK1H, SPINK7, GAS2,
SPAG17, PHC3, DAPK2, ITPKB, SYNPR, KRTAP19-2, ZMYND11, TMEM47, DEFB107B, MINDY1, PRUNE1, LSM11, SPIC, EXOC1, ABCC8, HAPLN2, UBA5, ZNF780A, SCYGR4, THBS2, SIDT2, GSTM2, OR6N2, GNLY, CKS1B,
SHC1, NRK, TMEM116, TOM1L1, ANKS6, UROD, SMC5, MRPL34, PDE1A, KRABD3, PLK1, KIR2DS4, RIBC1, LINGO2, COASY, PABPC5, GULP1, MCUB, KNL1, KLHL27, PM20D1, LANCL1, DHX30, IFNG, GAGE12C,
GAGE1, GAGE12H, GAGE12D, GAGE12E, GAGE12F, GAGE12G, GAGE2A, PALLD, OPRM1, EFNB3, GMPS, SEC22B, BDH1, GSTM1, ERVK3-1, FMN2, SEMA3C, TNK2, VPS51, TBC1D17, PLAAT2, MGRN1, NECTIN3, LRRC39, JMJD4,
LMAN1L, VIPR1, OR5W2, FZD2, PTGR1, TEX12, GOLGA8B, INTS6L, DEFA1B, DEFA3, DEFA1, CASP10, SPINK2, SMDT1, NFRKB, SLC22A4, LPIN2, PPFIA1, DOCK1, CSH2, CSH1, TIMCC, EPHA5, ERN1, ADH1A,
ARHGEF37, CCN4, SH2B3, ZNF234, HDAC1, SSC5D, NXF1, RCC1, CTC1, PFAS, DNAJB2, OR4A47, BTBD10, TSSK3, CEP85, KLHL24, H3-4, RAB9B, ZNF354A, BMP10, PSTK, PIK3R6, FNIP1, PRIM1, PRPH2,
S100A7A, SMPDL3A, DNAJC8, DAZAP2, PRRT3, LRRC71, RAET1G, ZNF253, MTMR6, NR1H3, TAS2R4, ZNF460, CFHR2, CHPT1, RNF39, ADRB1, SCN4A, SLC25A45, ZNF519, KCTD3, GOLM1, CLEC4M, PEX6, MFNG, ERVW-1,
PRLH, CACNA1E, GALNTL6, ARHGAP45, TMX2, CHRDL1, NAA15, PCDHB6, NPM3, HTR2C, ARL8B, OR51T1, SYT14, DUSP12, CDKL1, SHISAL2B, LCE6A, TMCO2, CD209, FAM20C, ABRACL, NACAD, ZNF844, KLF8, XRCC4,
VWA2, ZNF679, ANO7, WFDC2, SNX11, OR2AG1, ANKUB1, SLC16A12, PPP1R14D, RAB34, CMC4, KRTAP4-12, PPEF1, GJD2, CCT5, ATPSCKMT, CSF3R, ZNF451, CSN1S1, TSKS, SLC34A1, LGSN, NCBP2, NCBP2AS2, KRTAP13-3

Gene list: ZSCAN16
zinc finger and SCAN domain containing 16.  (NCBI Entrez Gene Database, 80345)
Link: https://ncbi.nlm.nih.gov/gene/80345
